Organism: Homo sapiens
Source: Harmonizome dataset CCLE Cell Line Gene Mutation Profiles
Set type: cell line
Association: gene-cell line associations by mutation of gene in cell line
Measurement: gene mutation by hybrid capture sequencing

Genes (79):
TRPM6, BRCA1, MAML3, BCR, PRKG1, HNF1A, CRYBG1, PDE4DIP, HSPB1, GUCY2C, TLE1, CDK11B, PRKDC, NR1H2, ATR, SLC22A3, PTEN, N4BP2, FLI1, MAP3K14, PAX3, PIK3C2G, TRPS1, ETV1, ITPR2,
LRP1, GHR, KLK7, RPS6KA4, NUP214, ADAM28, CREB3L2, AKAP12, LTK, JAK3, UBR5, AURKC, RIPK4, GLYATL2, CEP43, WNK1, PASK, TRIM33, NEXMIF, ALPK1, MST1R, FIP1L1, MAP3K1, CLTCL1, MECOM,
MAF, FANCG, TMEM123, EPHB6, DOCK3, JUND, ABCC4, TCF21, GRIA3, VEGFC, ADGRG4, HECW1, MAPKAPK3, RAPGEF2, RECQL4, ALPK3, NPR1, NCAM1, LDLR, ADAM17, CARS1, ADAMTSL3, AFF3, CDC42BPA, KSR1,
TP63, RBPJ, NFATC1, ATF2

Gene list: SF126
